Organism: Candida albicans SC5314
Source: Gene Ontology annotations
Aspect: molecular function
Evidence codes: IEA electronic annotation

Genes annotated directly (1):
- CAALFM_C100920WA (uncharacterized protein): enables, IEA

GO term: phosphatidylserine binding
Binding to phosphatidylserine, a class of glycophospholipids in which a phosphatidyl group is esterified to the hydroxyl group of L-serine.
Identifier: GO:0001786
Parent terms: is a phospholipid binding; is a anion binding; is a modified amino acid binding
